Organism: Drosophila melanogaster
Source: Gene Ontology annotations
Aspect: molecular function
Evidence codes: IBA biological aspect of ancestor; IDA direct assay; IEA electronic annotation; ISS sequence or structural similarity; NAS non-traceable author statement

Genes annotated directly (11):
- CG13623 (uncharacterized protein): contributes to, NAS PMID:29491838 | enables, IBA
- CG3420 (uncharacterized protein): enables, IEA; ISS; IBA
- Cisd2: enables, IEA; ISS; IBA
- Fdx1 (Ferredoxin 1): enables, IEA; ISS
- fh (frataxin): enables, IBA
- Grx5 (Glutaredoxin 5): enables, ISS
- IscU (Iron-sulfur cluster assembly enzyme): enables, IBA
- MagR (Magnetic receptor): contributes to, NAS PMID:29491838 | enables, IBA
- mtDNA-helicase (mitochondrial DNA helicase): enables, IDA PMID:25023283
- ry (rosy): enables, IEA; ISS
- SdhB (Succinate dehydrogenase, subunit B (iron-sulfur)): enables, IEA; ISS

Genes annotated directly: enables, IEA (12):
- AOX1 (Aldehyde oxidase 1)
- AOX2 (Aldehyde oxidase 2)
- AOX3 (Aldehyde oxidase 3)
- AOX4 (Aldehyde oxidase 4)
- CG10700 (uncharacterized protein)
- CG33672 (uncharacterized protein)
- CG4199 (uncharacterized protein)
- CIAPIN1 (Cytokine induced apoptosis inhibitor 1)
- Fdx2 (Ferredoxin 2)
- nvd (neverland)
- RFeSP (Rieske iron-sulfur protein)
- SdhBL (Succinate dehydrogenase, subunit B (iron-sulfur)-like)

GO term: 2 iron, 2 sulfur cluster binding
Binding to a 2 iron, 2 sulfur (2Fe-2S) cluster; this cluster consists of two iron atoms, with two inorganic sulfur atoms found between the irons and acting as bridging ligands.
Identifier: GO:0051537
Synonyms: 2 Fe 2 S cluster binding; 2 iron, 2 sulphur cluster binding; 2Fe-2S cluster binding; diiron disulfide cluster binding; diiron disulphide cluster binding; iron-sulfur cluster 2Fe-2S binding
Parent terms: is a iron-sulfur cluster binding
